Organism: Homo sapiens
Source: DISEASES (Jensen lab), knowledge channel; confidence from 1 to 5

Genes annotated directly: confidence 5, MedlinePlus (4):
RMRP POP1 TRPV4 SMARCAL1

Term: spondyloepimetaphyseal dysplasia
An osteochondrodysplasia that results in abnormalities of bone growth located in vertebral column, located in epiphysis, located in metaphysis.
Identifier: DOID:0080027
Synonyms: SPONDYLO-EPI-(META)-PHYSEAL DYSPLASIA
Parent terms: is a spinal disease; is a osteochondrodysplasia
Child terms with annotated genes: Schimke immuno-osseous dysplasia (1); anauxetic dysplasia (2); metatropic dysplasia (1)
